Alveolitis
Homo sapiens, DisGeNET, all sources

UMLS: C0549493
Class: Disease or Syndrome

Score below 0.1, mostly text-mined (63):
- CEL (carboxyl ester lipase)
- IL2 (interleukin 2)
- CCL3 (C-C motif chemokine ligand 3)
- CCL5 (C-C motif chemokine ligand 5)
- TGFB1 (transforming growth factor beta 1)
- TNF (tumor necrosis factor)
- SLC27A5 (solute carrier family 27 member 5)
- PARP9 (poly(ADP-ribose) polymerase family member 9)
- ACTB (actin beta)
- AGT (angiotensinogen)
- CCR5 (C-C motif chemokine receptor 5)
- CRP (C-reactive protein)
- CUX1 (cut like homeobox 1)
- ACE (angiotensin I converting enzyme)
- MTOR (mechanistic target of rapamycin kinase)
- HCLS1 (hematopoietic cell-specific Lyn substrate 1)
- HDAC2 (histone deacetylase 2)
- HPS1 (HPS1 biogenesis of lysosomal organelles complex 3 subunit 1)
- ICAM1 (intercellular adhesion molecule 1)
- IL1B (interleukin 1 beta)
- IL2RB (interleukin 2 receptor subunit beta)
- IL4 (interleukin 4)
- CXCL8 (C-X-C motif chemokine ligand 8)
- ITGA1 (integrin subunit alpha 1)
- MIP (major intrinsic protein of lens fiber)
- PLXNA2 (plexin A2)
- ROS1 (ROS proto-oncogene 1, receptor tyrosine kinase)
- CCL2 (C-C motif chemokine ligand 2)
- CCL15 (C-C motif chemokine ligand 15)
- CCL19 (C-C motif chemokine ligand 19)
- XCL1 (X-C motif chemokine ligand 1)
- SOD2 (superoxide dismutase 2)
- TRIM21 (tripartite motif containing 21)
- RO60 (Ro60, Y RNA binding protein)
- TCF3 (transcription factor 3)
- TRBV20OR9-2 (T cell receptor beta variable 20/OR9-2 (non-functional))
- TFF1 (trefoil factor 1)
- THBS1 (thrombospondin 1)
- TNFRSF1B (TNF receptor superfamily member 1B)
- H3-4 (H3.4 histone, cluster member)
- H4C9 (H4 clustered histone 9)
- H4C1 (H4 clustered histone 1)
- H4C4 (H4 clustered histone 4)
- H4C6 (H4 clustered histone 6)
- H4C12 (H4 clustered histone 12)
- H4C11 (H4 clustered histone 11)
- H4C3 (H4 clustered histone 3)
- H4C8 (H4 clustered histone 8)
- H4C2 (H4 clustered histone 2)
- H4C5 (H4 clustered histone 5)
- H4C13 (H4 clustered histone 13)
- H4C14 (H4 clustered histone 14)
- AP3B1 (adaptor related protein complex 3 subunit beta 1)
- KHSRP (KH-type splicing regulatory protein)
- HDAC4 (histone deacetylase 4)
- PSIP1 (PC4 and SRSF1 interacting protein 1)
- BLOC1S6 (biogenesis of lysosomal organelles complex 1 subunit 6)
- SIGLEC7 (sialic acid binding Ig like lectin 7)
- GPR162 (G protein-coupled receptor 162)
- H4C16 (H4 histone 16)
- CCL15-CCL14 (CCL15-CCL14 readthrough (NMD candidate))
- H4C15 (H4 clustered histone 15)
- MIR802 (microRNA 802)
